embryonic camera-type eye morphogenesis
Bos taurus, Gene Ontology annotations

The process in which the anatomical structures of the eye are generated and organized during embryonic development.

Identifier: GO:0048596
Parent terms: is a embryonic eye morphogenesis; part of embryonic camera-type eye development; part of camera-type eye morphogenesis
Child terms with annotated genes: optic vesicle morphogenesis (2); embryonic camera-type eye formation (5)
Aspect: biological process
Evidence codes: IEA electronic annotation

Genes annotated directly: involved in, IEA (5):
FOXF2, FZD5, HIPK2, TBX2, TH

Further genes annotated to more specific terms (6):
PHACTR4 TFAP2A TWIST1 STRA6 PROX1 SIX3
